abnormal peripheral T cell anergy
Mus musculus, Mouse Genome Informatics, Mammalian Phenotype annotations of single-gene genotypes

any anomaly of the processes of T cell anergy that occur outside the thymus

Identifier: MP:0008749
Synonyms: abnormal peripheral T lymphocyte anergy; abnormal peripheral T-cell anergy; abnormal peripheral T-lymphocyte anergy
Parent terms: is a abnormal T cell anergy

Genes whose perturbation gives this phenotype (2):
- Btla (B and T lymphocyte associated): Btla<tm1Dgra>/Btla<tm1Dgra> PMID:19342624
- Rnf128 (ring finger protein 128): Rnf128<tm1.1Flv>/Rnf128<tm1.1Flv> PMID:19805371; Rnf128<tm1.1Flv>/Y PMID:19805371
